developmental and epileptic encephalopathy 19
Drosophila melanogaster, Alliance of Genome Resources disease annotations

A developmental and epileptic encephalopathy characterized by onset of seizures in the first year of life and mild to moderate impaired intellectual development that has material basis in heterozygous mutation in the GABRA1 gene on chromosome 5q34.

Identifier: DOID:0080431
Synonyms: DEE19; early infantile epileptic encephalopathy 19; EIEE19
Parent terms: is a early infantile epileptic encephalopathy; is a autosomal dominant disease; is a developmental and epileptic encephalopathy
Evidence codes: IEA electronic annotation

Associated genes (2):
- CG8916 (uncharacterized protein): implicated via orthology, IEA based on GABRA1 (Hsa)
- Grd (Glycine receptor): implicated via orthology, IEA based on GABRA1 (Hsa)
